Organism: Homo sapiens
Source: Enrichr library Jensen DISEASES
Set type: genes associated with a disease
Resource: http://diseases.jensenlab.org/

Genes (18):
- BFSP1 (beaded filament structural protein 1)
- IPO5 (importin 5)
- CMTR2 (cap methyltransferase 2)
- BFSP2 (beaded filament structural protein 2)
- ATL2 (atlastin GTPase 2)
- CPNE6 (copine 6)
- MIP (major intrinsic protein of lens fiber)
- TRARG1 (trafficking regulator of GLUT4 (SLC2A4) 1 (gene/pseudogene))
- BCAP29 (B cell receptor associated protein 29)
- CRYAA (crystallin alpha A)
- HIVEP3 (HIVEP zinc finger 3)
- MON1B (MON1 vesicular trafficking associated B)
- CTSC (cathepsin C)
- MPDU1 (mannose-P-dolichol utilization defect 1)
- TMF1 (TATA element modulatory factor 1)
- CAPN1 (calpain 1)
- RP1L1 (RP1 like 1)
- CRYGS (crystallin gamma S)

Gene set: Presbyopia
